HES2
Homo sapiens, miEAA, miRTarBase mature

microRNAs (44):
- hsa-miR-4538
- hsa-miR-372-5p
- hsa-miR-6852-5p
- hsa-miR-552-5p
- hsa-miR-302d-5p
- hsa-miR-649
- hsa-miR-302b-5p
- hsa-miR-1224-3p
- hsa-miR-3934-5p
- hsa-miR-219a-1-3p
- hsa-miR-6890-3p
- hsa-miR-490-3p
- hsa-miR-939-3p
- hsa-miR-6790-3p
- hsa-miR-4680-5p
- hsa-miR-764
- hsa-miR-660-3p
- hsa-miR-370-3p
- hsa-miR-23b-5p
- hsa-miR-6813-3p
- hsa-miR-6783-3p
- hsa-miR-3920
- hsa-miR-571
- hsa-miR-1306-5p
- hsa-miR-4454
- hsa-miR-1304-3p
- hsa-miR-6742-3p
- hsa-miR-6843-3p
- hsa-miR-7158-3p
- hsa-miR-6821-3p
- hsa-miR-4772-3p
- hsa-miR-6893-3p
- hsa-miR-203b-3p
- hsa-miR-1343-3p
- hsa-miR-4635
- hsa-miR-23a-5p
- hsa-miR-335-5p
- hsa-miR-4453
- hsa-miR-3074-5p
- hsa-miR-125a-3p
- hsa-miR-5002-3p
- hsa-miR-378a-5p
- hsa-miR-509-3p
- hsa-miR-6848-3p
